LncIRS1
Gallus gallus, miEAA, NPInter mature

microRNAs (3):
gga-miR-15c-5p, gga-miR-15b-5p, gga-miR-15a
